Organism: Homo sapiens
Source: Alliance of Genome Resources disease annotations
Evidence codes: IAGP association of genotype and phenotype; IEA electronic annotation

Associated genes (1):
- CA8 (carbonic anhydrase 8 (inactive)): implicated via orthology, IEA based on Ca8 (Mmu) | implicated, IAGP

Disease: autosomal recessive spinocerebellar ataxia 34
An autosomal recessive cerebellar ataxia that has material basis in homozygous mutation in the CA8 gene on chromosome 8q12.1.
Identifier: DOID:0070558
Synonyms: CAMRQ3; CAMRQ syndrome 3; cerebellar ataxia and mental retardation with or without quadrupedal locomotion 3; cerebellar ataxia, impaired intellectual development, and dysequilibrium syndrome 3; CEREBELLAR ATAXIA, INTELLECTUAL DISABILITY, AND DYSEQUILIBRIUM SYNDROME 3; cerebellar ataxia, mental retardation, and disequilibrium syndrome 3
Parent terms: is a autosomal recessive cerebellar ataxia; is a cerebellar ataxia, impaired intellectual development, and dysequilibrium syndrome
